Gene set: 16951191-Table3
Species: Homo sapiens
Database: Harmonizome dataset GeneSigDB Published Gene Signatures
Study: PMID:16951191
Link: http://genesigdb.org/genesigdb/signaturedetail.jsp?signatureId=16951191-Table3
Set type: PubMedID
Association: gene-PubMedID associations by PubMedID of publication reporting gene signature
Measurement: association by data aggregation

Genes (56):
BTG1 PRSS8 JUN DDIT3 PDCD4 MITF SIX1 PHLDA1 TGM2 BHLHE40 LIMA1 HIPK2 LYN GDF15 NKX3-1 CXCL8 SOX9 TGFBI GSN BATF JAG1 PPARG MDM2 VHL CEACAM1
BTG2 CXCR4 ATF3 TGFB2 MARCKS IRF1 FOXO3 IGFBP6 CDKN2B SOD2 EDN1 IGFBP3 RGCC ELF3 HOXA1 GABBR1 CLU S100P FGF13 FBLN5 PLA2G2A KLF6 GADD45G PSAP TGFA
NBL1 FGFR2 EI24 HTRA1 SULF1 PDGFC
